# hsa-miR-328-3p

Organism: Homo sapiens
Source: ENCORI (starBase), predicted sites supported by Argonaute CLIP-seq

Targets (1172):
ARHGAP32, SRXN1, ZNF609, FLYWCH2, THBD, RPUSD1, CDC42EP2, MEGF9, MAP3K9, ILRUN, BCAM, ULK1, HNF4A, LNPK, SOBP, BOD1, CYB5R3, EDEM1, PSMC5, SP2, SLC6A6, ZNF106, CRCP, SDHAF2, UTP25,
DLGAP1, MRE11, SERF2, HS6ST1, NACC1, PLCB3, UBFD1, ZNF346, MRRF, MTCH1, SLC66A1, TMEM127, TMEM43, S100A13, CTC1, SUMF2, TNFRSF12A, CCNY, NCS1, SCRN1, ZHX2, WDR62, VEGFA, GSK3A, C8orf33,
ZNF561, ARRDC4, ACVR2B, TMEM164, PIAS4, DHRS13, MAGEA2B, CCDC134, PPP1R9B, SHCBP1, TLE5, PTPN21, ZBTB46, BET1L, FBXO10, PDXK, EPB41L1, CDPF1, PLXNA2, AP000944.5, UNC45B, LARP1, SLC35F6, RAP1GAP2, AREL1,
EXTL3, SLC6A1, MNT, CCDC32, RAI1, LSM11, ARHGEF18, CDK6, SCML1, UNKL, ENGASE, PLCB1, OGFOD2, IER5, UBTD1, LTO1, PALM2AKAP2, BBC3, FURIN, RBFOX1, CASTOR1, TP53INP1, KRT80, CPNE1, TCF7L2,
CERS2, SCARA3, NAA60, CHST3, ZDHHC8, LCLAT1, TRIP10, ORAI1, MGAT1, FASN, SIPA1L3, GIMAP6, PYGB, RASA2, TOMM34, RPUSD3, BMI1, RAB4B-EGLN2, SH3GLB1, LIN7C, SQSTM1, WDR6, SLC38A2, SLC9A1, PHLDB1,
NSMF, ISG20L2, TFCP2L1, PIP4K2A, MSI1, LIFR, SHISA5, FXYD6, NAGLU, MTMR3, CDK12, USP47, RNF135, GALNT10, D2HGDH, PVR, SLC2A4RG, HTD2, TMED2, WARS1, GIT1, COL4A6, SFRP1, PRR14L, DERL2,
ATP6V1A, GTSE1, GRB10, ZNF282, CLIC4, CCDC43, DPH1, ACTR1B, ONECUT2, FZD5, ATG4B, RPP14, MAP2K3, MGAT5, GINS1, KCNJ9, SEC14L1, PWWP3A, CNOT6, SERTAD2, CALU, ABI2, RPS6KB2, IMPDH1, KAT6A,
WDR82, NMT1, WASF3, SRRM4, SCNN1A, TMEM109, SLC23A2, IRF4, B4GALT1, BMF, ANKRD52, ECHDC1, SETD7, TGFBR2, ARHGEF7, PDE4B, VPS37B, PHB1, ACOX1, SLC2A1, MED29, BAHD1, RAB11A, EPN2, SEPTIN3,
TECPR1, FOSL1, BBX, DERPC, RNMT, ICMT, TRAM2, RAB11FIP5, AKT3, MID1IP1, FOXP4, RXRA, TRPC4AP, NTRK2, NUFIP2, SLC7A11, ADAP1, HCFC1, DYNLL2, WDR59, SPOCK2, LUC7L3, SMIM29, SCAMP4, CDKN2A,
SUDS3, PTPRJ, TRPS1, PSMF1, WDR45B, ZBTB5, GNAI2, RHOF, VCL, MARCHF8, BCAT1, GPRIN1, STAT5B, ZFHX3, SORT1, CALM3, LEPROTL1, GALNT17, HAGHL, PLSCR4, SNX9, PLEKHJ1, PPP2R5D, TMED4, H2AX,
AKT2, STT3A, EMC1, GABARAPL1, CYRIB, HEG1, PREX1, IBA57, CLDN11, AHCYL2, MEDAG, CCDC97, SLC11A2, KPNA6, UCHL1, ANKRD11, PDPK1, MRPL28, BSG, MPI, EFNA1, SLC44A2, SMAD2, FRAT2, MINDY2,
AL121758.1, RASSF5, UBE2K, SLC25A10, TSN, ASH1L, RNF4, ATXN7L3, TGFBR3, SLC22A9, MBNL3, PKD1, ARL8A, NRBP1, NNAT, SOX6, TTYH2, CIB1, HS1BP3, USP54, GABARAPL2, VCP, TBC1D16, PBRM1, ADARB1,
SLC2A4, SLC16A1, EHD2, ADCY6, FERMT2, TOX4, RAB31, TRRAP, DCUN1D4, JRK, YIPF5, ABAT, MGRN1, STRBP, ATOSB, C6orf89, ITGA5, LY6E, MYO5A, AFF4, MEX3B, CD70, EXOSC6, WDR73, TRIM3,
ARHGEF1, DUSP3, SP1, RUBCN, NFIC, PDPR, MAPK11, FAIM2, INSR, UBE2B, GBF1, RHBDD3, TRAPPC6B, ARMH4, CNOT2, TOLLIP, ST8SIA3, AMER1, UNC5A, BCL2L11, TSTD2, SETX, MBD3, FAM193B, RAF1,
SKIDA1, MAP4, DLST, ELAVL1, SOX4, TSPAN7, ZNF714, FLNA, AC132217.2, SMC1A, RDH11, NFYA, VIM, FOXQ1, NELFB, TRIOBP, BST2, KIDINS220, BX255925.3, TRAPPC14, TFDP2, MSN, EN2, ADGRL1, SRF,
SLC46A1, MIGA1, SLC36A1, COL13A1, IQCE, MAP3K1, S1PR2, LRRC58, MIGA2, DDX3X, PSME3, NCLN, TMBIM1, ADCK2, MFAP3, QSOX2, MAU2, TSPAN9, PRMT2IP, PSKH1, PFN1, FAM117A, NDRG3, ZNF783, ATP6V0A1,
ADGRE5, DNAJB1, TRIM8, EEIG1, KCNV1, C12orf76, ITGAV, TF, CLN6, COL4A1, PITPNM2, IGF2R, AMOTL2, RLF, ZC3HAV1, LRRC40, EMP2, TXN2, YARS1, MAPKAPK2, PLCD3, AHCYL1, ERN1, CRTAP, TET3,
SLC43A3, SEPTIN6, CERS1, FAM133B, ARFIP2, SIAE, CEP85, GIPC1, ARPP19, NUDCD3, ORMDL1, AEN, CDC42BPB, ZNF503, DUSP2, PITHD1, MXI1, SLC1A2, NOVA2, UVRAG, RCBTB1, PTPRF, FLNC, GSK3B, PRPSAP2,
PFKL, NDRG4, RSF1, XPO7, CHCHD3, TMEM64, HGS, SLC7A5, GATD3, IL17RD, SNRPA, OAZ1, PLPPR2, TRIM35, AMFR, FRY, TTC9, IMPA2, ANKRD13A, ZNFX1, SNRPB, RNF2, SEMA4B, TOMM40L, VHL,
FAM234B, MLEC, MRPS25, FZR1, TMEM63A, PPP3CA, DCAF7, TTPAL, ZNF512B, TMEM151A, ENTPD6, GAK, PIM3, ISOC2, NAV2, ITPRIPL2, TCTA, EZH1, XKR7, TNRC6B, MCAM, ATAD3B, KDM7A, TNPO1, LZTR1,
POGK, NR3C1, AXL, TWF1, SPRING1, OVCA2, MEF2D, FAM131A, HOXC13, RNF216, PPM1F, TTC5, OTUB1, BTBD3, LGR4, SAMD4B, MAFG, ASPNAT, STAT6, EIF3G, AC026954.2, KIF13A, RAB11FIP2, NDUFS7, LMBR1L,
RAVER1, MRPS26, CHMP1A, DOLPP1, KBTBD8, TMED10, ACIN1, NECAB1, UBE2G2, PDCD11, B4GALT7, STX6, VAT1, PTAR1, NRIP1, SEMA3F, UBE2Z, NEURL4, SLC29A2, H4C13, DHX33, MYH9, RHOB, EGLN2, GRIN1,
ADAP2, STARD10, REXO1, CDH5, H2AC11, SLC25A22, HECTD3, CALR, EPHA2, SELENON, MSX2, TXLNA, HIC2, NPTX1, UGGT1, SDF2L1, SMO, MFN2, SKI, THEM4, PHLDA1, ARL10, CCT3, TNRC6A, JOSD1,
TRAF2, NARF, ACSL4, TAOK1, GPX3, PANK3, MBP, PCSK7, CDC42EP1, GAS6, PPP1R12C, SFXN1, SUV39H2, CERS5, ANKRD13B, SIGIRR, LPCAT1, CBX4, EBF3, RBSN, SYF2, CCND2, CNP, CEP170B, CORO1C,
SIAH1, NBEAL2, TACC1, VOPP1, DHRS3, TLNRD1, NRN1, PXDN, HIC1, GTPBP2, NEXN, DST, AQP1, LARP4B, PPP1R14C, TNFAIP1, EPG5, ARHGEF40, ZNF365, OSMR, BAHCC1, UBP1, GGA1, SESN2, ZNF580,
TUG1, PDAP1, XPO5, PCMTD1, LAMP2, AP1M1, RFC5, CENPV, RBM12, NFIB, PATL1, LIMK1, CCT6A, NOTCH3, RAD23B, TMEM237, TSKU, RAB22A, PTTG1IP, FBXO41, RNF126, SPOPL, RNF114, RANBP10, IER5L,
PYCR1, ALPK3, MIB1, NIPSNAP1, ZNF761, BLCAP, PHF8, NUMBL, MLX, GINS4, GPR180, SEMA6B, ORMDL3, CMTR1, GNB1, BRPF1, PDGFB, NECTIN1, LIMD2, BAK1, IL18BP, IGF2, DENND6A, SIK3, FGF9,
LMNB2, RABAC1, PSAP, ARL6IP1, HMGA1, CD2BP2, SLC43A1, FADS2, GNAS, ENTR1, ALX4, HMOX1, CHAC1, NR2F1, RCAN1, RNPEPL1, SEPTIN9, TSPYL2, PMP2, IGFBP6, DUS4L-BCAP29, PAQR4, TBC1D13, DDA1, PES1,
SRRM2, ROGDI, POLR3H, GORASP1, SNCB, CYP2S1, WDR5, ICAM1, REPIN1, COL4A2, FGFR3, ZFYVE16, SWAP70, ZNF280B, ERAL1, AGO1, ATF3, FSTL3, ZCCHC3, ANGEL1, CLDN4, PLAG1, SLC26A2, ALPL, KANK1,
IVD, GSE1, MBNL1, LAMP1, RETREG3, AKT1, MICALL1, SMG5, NUP210, MYORG, HSD17B12, SF1, SLC25A44, CHTF8, ARF5, ZCCHC24, GXYLT1, STK40, BCAR1, NDST1, PIGG, UHRF1, UNC13B, DNAJC24, ZNF322,
BMPR2, SELENOM, COG4, MTA1, TOM1L1, UTP3, EIF4H, IGFBP5, ATP11A, NRSN2, CACNA1I, PDLIM1, RPL28, GRHL2, MLXIP, PLEKHH3, PIM1, RNF215, SPTSSB, FIGNL2, SNX30, SLC25A42, ASAP1, EIF2AK4, ATG13,
CDCA5, MAP3K3, IGSF3, ABHD14B, PPP2R1B, SUMO3, CELF4, SERINC1, ACTR1A, CSNK1G1, RLIM, AFAP1, MAPKAP1, SOX18, CTXN1, IFFO2, CBX6, MSANTD2, PHC2, EIF4B, CYBC1, TCF3, FLT1, FBXL19, AC011511.4,
SMAD3, GRB2, ADNP, KIF1C, F2R, UBALD2, KCNA7, KDM2A, NCEH1, BICD2, TBCEL, USP37, HIRA, STX16, NEO1, GATAD2A, NXF1, CD46, RUNX1T1, RNF152, CCND3, H4C4, CACNB1, SNRK, SERPINE1,
STARD7, EIF4A1, ADAM19, SYNPO, PCSK6, URM1, VCPIP1, SMC4, GPATCH8, HMGCR, ERF, DLG4, RBM38, SH2B1, CBX3, ZNF524, CYTH1, BTBD9, LIN28B, RBM14, PROSER3, TLE1, RAB3C, PSPH, NPTXR,
SBK1, KLF3, RIPK2, ESYT1, CABP1, BCL2L2, CNOT9, LMF2, KLF13, FAM222B, CITED2, NCOA3, DPYSL2, MLLT1, ETV3, MAP7D1, RHPN2, ZRANB2, DHCR24, NOTCH2, KCTD21, DIAPH1, YAF2, VPS26B, SPCS2,
SH3PXD2A, SLC7A1, PTPN11, CD74, GALNT2, REXO4, TRIM25, DDX41, ATP9A, NRP2, SCAMP5, DENND1A, EFNB1, SHROOM4, ABCA2, SH3BP2, SLC5A3, RTL6, OGDH, KAZN, MARK2, PTPRU, CREBRF, SCN9A, CDK8,
KCNMB4, ZNF37A, RALBP1, CA12, PHAF1, TSC2, MAGEA2, TEAD2, C6orf120, BLTP2, RAB11FIP3, DHDDS, LIMK2, SREBF2, ARID4B, COX15, ZNF664, SLC39A14, SLC35D2, RTL10, SDC1, YWHAZ, EDC3, DAG1, CHCHD10,
SMARCD1, H4C11, SNX1, NCAM1, TAGLN, MTURN, TRIM59, ZNF70, WASF2, PHC3, NF2, PHF13, ACSS2, ERMP1, ABHD2, DCAF8, ZC3H4, FAM219B, AKIRIN1, ACBD5, DBT, MYBL2, RASSF1, CDCA8, GPM6A,
FOXK1, IPO9, CBL, ZNF621, ARHGDIA, ANPEP, BTG3, TGFBR1, GRAMD1B, MAPK3, CISD2, NT5DC3, SLC41A3, FKBP1A, MAPK14, RNF26, PMEPA1, PAK2, CDT1, SEMA3C, DGCR8, ZNF618, COL1A1, DSC2, SHMT2,
EIF4EBP1, TVP23B, NSD1, FAM168B, ARHGEF17, MED15, TTC31, RFWD3, HMGB3, FSCN1, STARD3, WSB2, PLBD2, RARG, SLC16A3, MYO1C, VANGL2, JADE2, SYNGR2, NIPA1, CREBL2, C2orf72, TRAF3, PLXNA1, GLS,
SCAP, NPLOC4, SASH1, CCND1, YIF1B, TOB2, HAX1, ATXN2L, LPGAT1, KDM5A, ATP2A2, IAH1, RAPGEF1, AGRN, UBE2D4, MRPS34, MTFR1, RPL5, PTPA, ACSF3, SHANK3, SENP5, ZNF707, TMEM259, ZNF320,
IVNS1ABP, GIGYF1, CMTM4, MYRF, RPL18, NFIX, CCS, MAGI1, RUFY2, ARFGEF2, SLC38A1, BCOR, SLC6A17, PEG10, MMP24, MMACHC, MTCL2, TRIM71, AC004997.1, SH3GL1, AP1B1, RFFL, PSME4, GBX2, SYVN1,
APAF1, ARHGDIB, ANGPTL4, ARLN, TYRO3, CYTH3, B4GALT2, ARHGEF2, CEBPA, TMEM120B, TMEM129, BCL9L, DNHD1, KDM6B, LPP, BNIP2, SNX17, SYT12, UBAP1, CDC42EP3, ESRRA, SENP3-EIF4A1, ACTN4, CRY2, WDR7,
E2F1, TRMU, RBPMS2, HDGF, CUX1, MAL2, FBLN2, AP2S1, FAM199X, ZBTB7B, SCD, YOD1, TSC1, ARHGAP1, REEP4, LRIG2, TSPAN1, MAZ, ITGA3, AQP3, STC2, SLC6A9, NOL4L, NTN1, MAPRE1,
MECP2, FDX1, SRSF9, RALY, GTPBP1, SLC22A23, ARMC6, PEX5, VMP1, CHRNA2, TXNRD1, SUSD6, RSPH3, SLC35A2, ZBTB4, HSPG2, RAP1A, PCDH1, RSBN1L, COMMD9, TTYH3, ARID3B, TPM2, GOLM2, VGLL4,
ADGRL2, IDH2, RAB6B, RPL15, ITGB5, PDE4DIP, NME4, WDR26, IGF2BP3, KIAA0513, ALDH2, TICRR, RAPGEF5, TOP3B, NOAZFP, DNAJB14, KLHL42, DIP2B, BCL2L1, ARPC4, SLC30A1, SIK2, LRRC14, SRPRB, CLCN7,
DDIT4, RAD23A, ITGB3, ETS1, CDC42EP4, FKBP14, PXN, CHCHD7, SLC7A6, DLG5, GJA1, SPRYD3, SLC68A1, CD81, MTF1, FRMD8, ODC1, SUN2, PLD6, SEMA4G, RASAL2, KIF1B
